Organism: Mus musculus
Source: Rat Genome Database disease ontology annotations
Evidence codes: IMP mutant phenotype; ISO sequence orthology

Genes annotated directly (2):
- Irf3 (interferon regulatory factor 3): ISO from ClinVar PMID:25741868
- Kcnb1 (potassium voltage gated channel, Shab-related subfamily, member 1): ISO from OMIM; ISO from ClinVar PMID:17576681 | exacerbates, IMP PMID:33132203 | susceptibility, ISO PMID:28806457

Disease: developmental and epileptic encephalopathy 26
A developmental and epileptic encephalopathy characterized by onset in the first years of life of seizures, developmental delay, intellectual disability, poor speech, and behavioral abnormalities that has material basis in heterozygous mutation in the KCNB1 gene on chromosome 20q13.
Identifier: DOID:0080461
Synonyms: DEE26; early infantile epileptic encephalopathy 26; EIEE26; epileptic encephalopathy-26; KCNB1-related disorder
Parent terms: is a early infantile epileptic encephalopathy; is a autosomal dominant disease; is a developmental and epileptic encephalopathy
